Organism: Homo sapiens
Source: Enrichr library BioPlex 2017
Set type: proteins that physically interact with the named protein or belong to its complex
Resource: http://bioplex.hms.harvard.edu/

Genes (24):
CKM, JMJD6, PGBD1, PICK1, PPP1R16B, PRKCQ, RGS3, SCAND1, TUBA3C, ZKSCAN1, ZKSCAN3, ZKSCAN4, ZNF174, ZNF18, ZNF232, ZNF263, ZNF396, ZNF397, ZNF444, ZNF446, ZNF483, ZSCAN1, ZSCAN20, ZSCAN32

Gene list: ZNF24
